# FN1

Organism: Homo sapiens
Source: miEAA, NPInter mature

microRNAs (87):
- hsa-miR-24-2-5p
- hsa-miR-613
- hsa-miR-128-3p
- hsa-miR-146a-3p
- hsa-miR-1323
- hsa-miR-182-3p
- hsa-miR-3120-3p
- hsa-miR-577
- hsa-miR-582-3p
- hsa-miR-96-3p
- hsa-miR-4303
- hsa-miR-27b-3p
- hsa-miR-31-3p
- hsa-miR-1244
- hsa-miR-125a-3p
- hsa-miR-509-3p
- hsa-miR-3181
- hsa-miR-640
- hsa-miR-4273
- hsa-miR-133b
- hsa-miR-298
- hsa-miR-1272
- hsa-miR-206
- hsa-miR-615-3p
- hsa-miR-320a-3p
- hsa-miR-200b-3p
- hsa-miR-448
- hsa-miR-1-3p
- hsa-miR-127-3p
- hsa-miR-155-3p
- hsa-miR-205-3p
- hsa-miR-34b-3p
- hsa-miR-199b-3p
- hsa-miR-511-5p
- hsa-miR-3121-3p
- hsa-miR-3164
- hsa-miR-132-3p
- hsa-miR-219a-1-3p
- hsa-miR-4321
- hsa-miR-27a-3p
- hsa-miR-340-3p
- hsa-miR-607
- hsa-miR-518c-3p
- hsa-miR-101-3p
- hsa-miR-200c-3p
- hsa-miR-432-3p
- hsa-miR-3160-3p
- hsa-miR-24-1-5p
- hsa-miR-320c
- hsa-miR-4326
- hsa-miR-647
- hsa-miR-3129-5p
- hsa-miR-579-3p
- hsa-miR-320d
- hsa-miR-570-3p
- hsa-miR-3190-5p
- hsa-miR-1262
- hsa-miR-320b
- hsa-miR-384
- hsa-miR-103a-2-5p
- hsa-miR-130b-3p
- hsa-miR-9-3p
- hsa-miR-199a-3p
- hsa-miR-144-3p
- hsa-miR-146b-3p
- hsa-miR-183-3p
- hsa-miR-323b-3p
- hsa-miR-222-3p
- hsa-miR-16-1-3p
- hsa-miR-139-3p
- hsa-miR-382-3p
- hsa-miR-138-1-3p
- hsa-miR-3163
- hsa-miR-15b-3p
- hsa-miR-548o-3p
- hsa-miR-33b-3p
- hsa-miR-126-3p
- hsa-miR-140-3p
- hsa-miR-589-3p
- hsa-miR-320e
- hsa-miR-1271-5p
- hsa-miR-568
- hsa-miR-212-3p
- hsa-miR-429
- hsa-miR-1915-3p
- hsa-miR-133a-3p
- hsa-miR-4282
